Transcription factor: ECM22 (Ecm22p)
Organism: Saccharomyces cerevisiae
Source: TFLink, small- and large-scale evidence

Targets (624):
AAD16, ABF2, ABM1, ACO1, ACT1, ADH5, ADY2, ADY4, AEP3, AFT2, AGA2, AGE2, AHC1, AHP1, AIM25, AIM33, AIM34, AIM39, AKR2, ALF1, ALG14, ALK1, AMN1, ANB1, APA1,
APA2, APD1, APP1, APT2, AQY2, ARA1, ARF3, ARG1, ARG2, ARG4, ARI1, ARL1, ARP2, ARP8, ARP9, ARV1, ASF1, ASH1, ASP3-1, ASP3-2, ASP3-3, ASP3-4, ATF2, ATG8, ATP4,
ATX1, AUS1, AVT4, AXL1, BAP2, BAP3, BAR1, BCD1, BCY1, BDF1, BDH1, BEM4, BIG1, BIO3, BIO5, BMT5, BNA3, BRR6, BSC1, BSP1, BUD2, BUD7, BUL2, CAB1, CAF16,
CAF40, CAP1, CCT6, CCW12, CCW22, CDC1, CDC12, CDC20, CDC36, CDS1, CHA1, CHO1, CHS2, CHS7, CIA1, CIT1, CKB2, CLB2, CLN1, CLN2, COG4, COS9, COX10, COX15, COX5B,
COX8, CSH1, CSI2, CSN9, CTA1, CTH1, CTR2, CTS2, CUE4, CUS1, DAD1, DAL5, DAM1, DAN1, DAN4, DBP7, DCG1, DCV1, DDI3, DDR48, DOG1, DPB4, DRS2, DST1, DTR1,
DUN1, DUO1, DXO1, ECM1, ECM15, ECM22, ECM7, ECM9, EDC2, EDC3, ELM1, ELO3, EMC6, ENB1, ENO2, ENP1, ERG1, ERG10, ERG11, ERG12, ERG13, ERG2, ERG20, ERG24, ERG25,
ERG26, ERG27, ERG28, ERG3, ERG4, ERG5, ERG6, ERG7, ERG8, ERG9, ERS1, EUG1, FEN2, FES1, FHN1, FIR1, FIT2, FLC1, FLO11, FLO9, FOL2, FRE2, FRQ1, GAL2, GAS1,
GAS2, GAS3, GAS4, GCV2, GCY1, GDA1, GDH3, GDI1, GDS1, GGC1, GLC7, GLE1, GLN1, GLR1, GND2, GPG1, GPP2, GRE2, GRR1, GRS1, GRX3, GTT3, GUP2, GUT2, GWT1,
GYP8, HCA4, HCH1, HEM13, HEM2, HHF1, HHT1, HIP1, HMG1, HMG2, HMS1, HO, HOS2, HPC2, HRT3, HSK3, HSP104, HSP12, HSP26, HSP33, HSP82, HST3, HTA1, HTA2, HTB1,
HTB2, HTZ1, HUG1, HUL5, HUT1, HXT11, HXT15, HXT17, HXT7, HYR1, ICS2, ICT1, IDI1, IFA38, IMA2, IMA3, IMP1, INM1, INO1, IPI3, IPL1, IRC15, IRC18, IRC8, ISD11,
ISM1, IST2, IXR1, KAE1, LAT1, LDS1, LEA1, LEM3, LEO1, LIN1, LOA1, LOT6, LPX1, LRO1, LTE1, LTV1, LUC7, LYS21, MAL12, MAL32, MAM33, MBA1, MBF1, MBR1, MCD1,
MCH4, MCM16, MCM2, MDM1, MEF2, MEI4, MEP1, MET32, MET6, MGS1, MIC27, MIG3, MIP6, MIX14, MIX17, MKS1, MMP1, MMT1, MNE1, MNT3, MOD5, MOT2, MRM2, MRP10, MRP20,
MRP49, MRPL31, MRPL39, MRPL44, MRPL49, MRPS12, MRPS28, MRX7, MSB2, MSC7, MSR1, MSS11, MTC4, MTQ2, MUK1, MUM3, MYO2, NAM8, NCE102, NCE103, NCP1, NCR1, NDC80, NDJ1, NEJ1,
NEO1, NET1, NFU1, NIT3, NMA1, NMT1, NOG2, NOP8, NPL3, NPP2, NPR1, NRG1, NRG2, NRM1, NUP60, OAR1, OAZ1, OKP1, OPT2, ORC2, OSH7, OXA1, OYE2, OYE3, PAU1,
PAU10, PAU11, PAU13, PAU14, PAU15, PAU16, PAU17, PAU18, PAU19, PAU2, PAU20, PAU23, PAU3, PAU4, PAU5, PAU6, PAU7, PAU8, PCL1, PCL10, PDR1, PDR16, PDR5, PEP3, PEP7,
PER33, PET130, PET20, PFD1, PFK27, PHO11, PHO12, PHO3, PHO5, PHO8, PHO85, PHO89, PIR1, PKH3, PKP2, PMD1, POL32, POM34, PPA2, PPH3, PPT2, PRE5, PRM1, PRM4, PRM9,
PRP22, PRP39, PRP45, PRP6, PRY1, PSA1, PSR2, PSY3, PTC5, PTM1, PTR2, PUS4, PUS5, PXA1, QCR6, RAD16, RAD2, RAD28, RAX2, RCE1, RDI1, REC104, REG1, REV7, RFA2,
RFC5, RGD1, RGM1, RGS2, RIF1, RIM13, RIM8, RIO1, RKM1, RKM5, RLM1, RMD8, RMR1, RNH1, RNR1, RNR2, RNR4, ROK1, ROM1, ROT1, ROX1, RPA34, RPB7, RPC31, RPI1,
RPL11B, RPL12B, RPL15A, RPL1B, RPL22B, RPL24A, RPL24B, RPL2A, RPL36A, RPL4A, RPN7, RPS22B, RPT5, RRN9, RSB1, RSC6, RSF1, RSM26, RTR2, SAH1, SAM2, SAM50, SAW1, SCM4, SCO2,
SCP1, SCS7, SEC17, SEC8, SET4, SFG1, SGO1, SHE9, SHH4, SIR3, SIT1, SKO1, SLM1, SMA1, SMC5, SND1, SNF3, SNO3, SNO4, SOG2, SOL4, SOM1, SPC2, SPC98, SPI1,
SPO1, SPO16, SPO71, SPO73, SPP2, SPR3, SPS100, SPS18, SPS2, SPS4, SPT8, SRL1, SRL4, SRM1, SRO77, SRO9, SRS2, SRV2, SSA1, SSA2, SSA4, SSE1, SST2, SSY5, STB3,
STI1, STO1, STU2, SUB1, SUC2, SUE1, SUI2, SUN4, SUR7, SUT1, SVS1, SWI1, SYP1, TAF7, TAH18, TAZ1, TDA1, TDA8, TDH1, TDH2, TDH3, TFB2, TFS1, TGL1, THG1,
THI22, THI6, THI80, TIF34, TIF4632, TIM18, TIM50, TIP1, TIP20, TIR1, TIR3, TIR4, TMA108, TMA17, TMA20, TMC1, TOD6, TOM6, TOR2, TOS6, TOS8, TPA1, TPI1, TRE2, TRF5,
TRI1, TRM732, TRM9, TRP1, TRS120, TRS33, TRX3, TSA2, TUB4, UBC6, UGP1, UPC2, URA3, URA4, URE2, VAB2, VAC8, VHS2, VNX1, VPS27, VPS30, VPS74, VTH2, WRS1, WSC2,
XYL2, YAH1, YAT1, YBP2, YCK1, YDJ1, YEA4, YEH1, YFH7, YGP1, YHB1, YHC3, YHP1, YIP3, YMD8, YNG1, YNK1, YOR1, YPC1, YRO2, YSR3, YTH1, ZRT1, ZTA1
